# MP:0011260 abnormal head mesenchyme morphology

Organism: Mus musculus
Source: Enrichr library MGI Mammalian Phenotype 2017
Set type: genes associated with a phenotype

Genes (18):
Fgfr1 Ovol2 Vcl Has2 Mapk7 Pmm2 Atp2c1 Glmn Alx3 Dync2li1 Kat2a Fuz Bmp4 Mixl1 Stk11 Hectd1 Hif1a Hira
